Organism: Mus musculus
Source: miEAA, GO Annotations indirect mature

microRNAs (7):
mmu-miR-324-3p mmu-miR-362-5p mmu-miR-1a-3p mmu-miR-124-3p mmu-miR-331-5p mmu-miR-340-5p mmu-miR-5098

microRNA set: negative regulation of blood coagulation (GO:0030195)
